# trichloroethylene metabolic process

Organism: Mus musculus
Source: Gene Ontology annotations
Aspect: biological process
Evidence codes: IEA electronic annotation; ISO sequence orthology

The chemical reactions and pathways involving trichloroethylene, a toxic, colorless, photoreactive, chlorinated hydrocarbon liquid, commonly used as a metal degreaser and solvent.

Genes annotated directly (1):
- Cyp2f2 (cytochrome P450, family 2, subfamily f, polypeptide 2): involved in, ISO; IEA

Identifier: GO:0018979
Synonyms: TCE metabolic process; TCE metabolism; trichloroethene metabolic process; trichloroethene metabolism; trichloroethylene metabolism
Parent terms: is a halogenated hydrocarbon metabolic process
